Organism: Canis lupus familiaris
Source: Gene Ontology annotations
Aspect: biological process
Evidence codes: IBA biological aspect of ancestor; IEA electronic annotation; ISS sequence or structural similarity

Genes annotated directly (2):
- FLT1 (fms related receptor tyrosine kinase 1): involved in, IEA; IBA
- VEGFA: involved in, IEA; ISS; IBA

Genes annotated directly: involved in, IEA (4):
PRKD2 NRP1 PTK2B KDR

Genes annotated directly: involved in, IBA; IEA (5):
- FLT4 (fms related receptor tyrosine kinase 4)
- PGF (placental growth factor)
- VEGFB
- VEGFC
- VEGFD

Further genes annotated to more specific terms (2):
- DAB2IP (DAB2 interacting protein)
- SLC31A1 (solute carrier family 31 member 1)

GO term: vascular endothelial growth factor receptor signaling pathway
The series of molecular signals initiated by a ligand binding to a vascular endothelial growth factor receptor (VEGFR) on the surface of the target cell, and ending with the regulation of a downstream cellular process, e.g. transcription.
Identifier: GO:0048010
Synonyms: VEGF receptor signaling pathway; VEGF receptor signalling pathway; VEGFR signaling pathway
Parent terms: is a cell surface receptor protein tyrosine kinase signaling pathway
Child terms with annotated genes: vascular endothelial growth factor receptor-1 signaling pathway (1); vascular endothelial growth factor receptor-2 signaling pathway (2)
